PMC4102598-ppat.1004274.s014.xlsx-Up- Or Down-regulated Gene IDs-Unnamed 8
Homo sapiens, Enrichr library Rummagene signatures

Study: PMC4102598
Set type: gene sets mined from supplementary tables of open-access papers
Resource: https://rummagene.com/

Labelled up (491):
PABIR2, THBS2, HACD3, DPCD, FUS, GTF2H2C_2, EREG, GTF2H2C, CALM1, CARNMT1, COL1A1, CEP55, ZNF664, EZR, NMD3, SUCLA2, ANXA4, MMGT1, RAB21, GALNT1, ABCF2, HDDC2, WWTR1, SRP54, CYRIB,
HNRNPUL1, PPA2, SEH1L, LYPLA1, ARL1, ELOVL5, COPS3, MYBL2, METTL9, RNF139, SIGMAR1, CLDND1, YEATS4, USP7, FBXL5, PRKDC, IGFBP3, TRIP13, PTPN11, TAF9B, USP10, FBXO5, PRDX3, ORMDL1, ITGAV,
TRA2B, PRKAG2, CSRP2, PPIG, HOXD9, COPB1, PAM, TSPAN13, MATN2, EIF3A, KCTD3, RAB12, ITM2B, PRPF40A, MOXD1, APP, LAMP2, TCAF1, RELL1, PPP2CB, INPPL1, LOXL2, SLC25A16, HSPA9, RFC5,
ATP6AP2, DSCC1, CAP1, SH2B3, IPO7, SPP1, XPO1, TCEA1, SRSF6, UBE2N, MCM6, GOLGA7, ZFYVE21, ERGIC2, MTX2, SCCPDH, WSB1, DNM1, MELK, ANLN, SNRNP27, KDELR3, TOP1, OSBPL9, SBDS,
PPME1, AZIN1, NUCB2, GALNT7, TSPAN6, ZFP36L1, MMD, CLIC4, USP1, CAV2, ITGB3BP, DARS1, SMC3, DIMT1, LHFPL2, MORF4L2, UBE2H, TWIST1, WASL, CAVIN1, GLUD1, PRKAR1A, SF3A2, NETO2, METAP2,
COQ9, PABPC3, SCOC, TPM4, CDC6, MYLK, SLC30A1, PPWD1, TPD52, SRSF5, ECT2, HNRNPH2, AP3S1, FAM120A, LMAN1, IGFBP7, EBAG9, SRSF11, RAP1B, RAD51AP1, CREG1, CXXC5, RGS2, THBS1, SPARC,
PDCD10, MAGOHB, RFC3, ARPP19, SLC39A8, FBXO4, CUTC, SKP2, CIRBP, ANXA5, MKRN2, MRM2, DHX9, NARS2, MRPL42, TOMM20, CAPRIN1, AREG, UXS1, BOLA3, DUT, UGDH, CLEC2D, RBMS3, DSTN,
RAB1A, GTF2H2, CDCA7L, CDCA4, UBE2D1, ADSS2, ISOC1, NARS1, GSPT1, CCNE2, DHFR2, SOAT1, CAPN2, SNAI2, MAL2, TCEAL9, TMED7, ADH5, ALDH1A1, C1QBP, ATG3, SUB1, FSTL3, TYMS, SLC4A7,
SLC30A9, UBQLN1, TMPO, RRM2, DDX21, DYNLT3, NRBP1, ARGLU1, PGM2, MGST1, ATP2C1, HNRNPH1, HJURP, ANXA3, PPP1CB, PCLAF, BAG2, DLD, TOX, RBM12, CALU, PAPSS1, SLC71A2, EIF4A2, GMPS,
HACD2, CETN3, B4GALT4, THAP12, LACTB2, DHX15, CENPK, MGAT2, ATP1B1, ARL4C, IARS1, MATR3, SIK1, ITGB1, DERA, RAP1BL, CCNG1, KCTD12, ANXA7, KIAA1191, RND3, DYNLT1, SCD, MCAM, LMCD1,
TAF1D, CNN3, ACTL6A, ALCAM, TCEAL5, CCDC47, HAT1, TUSC3, PRPS2, HNRNPK, GUF1, SNX3, MYL9, PFN2, C1GALT1, YWHAG, ACADM, EID1, CENPH, BTG3, ELOVL7, COPS2, TFAM, AMZ2, FAM3C,
RPP40, FGFRL1, DDX5, TRAM1, SLC6A15, PDGFA, TRUB1, HIF1A, TGFB2, NDUFA5, B3GNT5, FN1, NDUFAF2, POLR2K, UBE2NL, UCHL5, KLF10, PFDN1, FAIM, HHAT, PCBP2, ADAM9, CAPZA2, SF3B1, PCNA,
CA2, PGRMC1, CAPRIN2, VCAN, ABCE1, STRADB, FARSB, TLCD4, PTX3, RAP1A, CMPK1, RDH10, CNOT9, VMA21, LPGAT1, ZDHHC7, ODC1, PAICS, CSE1L, DHFR, SCP2, CDC50A, IVNS1ABP, SPC25, AHCYL1,
SYNCRIP, TMEM65, DDX47, PDGFC, CLINT1, ZC3H15, CCNL1, GNG10, ABHD10, KPNB1, MRPL3, SDC2, ATP13A3, HMGB2, SLC20A1, SLC39A6, UBLCP1, ASAP2, SLC15A4, SDC1, GOLT1B, ARL6IP6, SDC4, NBN, PABPC4,
YAP1, TXNRD1, CTSC, LGALS3, RAD18, NAA50, RSL24D1, USP14, HSD17B4, COX11, NDFIP2, ARFGAP3, NCAPG2, PKIB, EIF4G2, TMED7-TICAM2, TMEM43, DCK, DYNLL2, MTHFD1, MIS18A, CASP3, CRY1, METTL23, DCTD,
DEK, ABCF2-H2BK1, RBL2, GFRA1, KLF3, VPS26A, TPP1, MTDH, SRSF10, HSD17B12, DPM1, CAPZA1, MYH9, FZD6, CRIM1, YWHAH, RAD21, SUMO3, CD46, MARCHF7, DCBLD2, SERPINH1, STT3B, MAT2A, CNOT7,
PABPN1, ESD, CCNE1, CYCS, SRSF2, ERBIN, NIPSNAP2, KRT81, NAP1L4, PCNP, CCZ1, PABPC1, GCSH, RFT1, TWF1, CEP20, RCN2, LMBR1, ATP6V1F, ARF6, PGRMC2, OLA1, LUC7L2, HAVCR1, PIGW,
MINPP1, PSAT1, GLS, CPNE7, ZMPSTE24, OSGIN2, NAA20, TCERG1, SPCS3, RBMX, POGLUT2, PSMD10, CCT2, RHOB, PRKAA1, MORC4, ACTR2, CCZ1B, GNG12, SNX6, PGM1, OSTC, CDK1, USP39, GGH,
DONSON, NAE1, SERPINE1, PLXNB3, DIDO1, ARL6IP5, LSM14A, GNA13, NOP14, RAF1, DCPH1, TMX1, SERBP1, TWSG1, UBE2K, KLF6, LIPA, DDX17, EIF1B, PTPN1, TMEM9B, CSDE1, LBR, OXTR, PEG10,
PSPC1, TMEM64, SGK1, LMNB1, NCKAP1, GLUD2, TMEM33, SERPINE2, VRK1, EIF4H, NCEH1, MARCKS, ARRDC3, MFSD1, CDCA7, CD164
